TG(20:4(8Z,11Z,14Z,17Z)/22:4(7Z,10Z,13Z,16Z)/20:5(5Z,8Z,11Z,14Z,17Z))
Homo sapiens, Harmonizome dataset HMDB Metabolites of Enzymes

Link: http://www.hmdb.ca/metabolites/HMDB55642
Set type: metabolite
Association: protein-metabolite associations by manual literature curation
Measurement: association by literature curation

Genes (34):
APOA1, APOA4, APOA5, APOB, APOC3, APOE, CD36, CEL, CES1, CETP, CPT1A, CPT1B, CPT2, DGAT1, DGAT2, LIPA, LIPC, LIPE, LIPF, LIPG, LPL, MGLL, MOGAT1, MOGAT2, MOGAT3,
MTTP, P4HB, PLB1, PNLIP, PNLIPRP1, PNLIPRP2, PNPLA3, PNPLA4, SLC27A1
